GO term: regulation of barbed-end actin filament capping
Species: Rattus norvegicus
Database: Gene Ontology annotations
Description: Any process that modulates the frequency, rate or extent of barbed-end actin filament capping.
Identifier: GO:2000812
Synonyms: regulation of barbed-end actin capping activity; regulation of barbed-end F-actin capping activity; regulation of plus-end actin filament capping activity; regulation of plus-end F-actin capping activity
Parent terms: is a regulation of actin filament polymerization; is a regulation of actin filament depolymerization
Regulates: regulates barbed-end actin filament capping
Child terms with annotated genes: negative regulation of barbed-end actin filament capping (4); positive regulation of barbed-end actin filament capping (2)
Aspect: biological process
Evidence codes: IBA biological aspect of ancestor; ISO sequence orthology; ISS sequence or structural similarity

Genes annotated directly (1):
- Mtpn (myotrophin): involved in, ISS; IBA; ISO

Further genes annotated to more specific terms (6):
Arpc2, Carmil1, Carmil2, Cfl1, Cracd, Washc2c
